# AUUGCAC

Organism: Mus musculus
Source: miEAA, miRBase Seed family mature

microRNAs (6):
mmu-miR-25-3p mmu-miR-32-5p mmu-miR-363-3p mmu-miR-367-3p mmu-miR-92a-3p mmu-miR-92b-3p
